Organism: Homo sapiens
Source: Enrichr library Rummagene signatures
Set type: gene sets mined from supplementary tables of open-access papers
Resource: https://rummagene.com/

Labelled up (43):
ABHD5, ABI3BP, ANG, ANTXR2, CD68, CERS6, CPM, CRISPLD2, CRYAB, CXCR4, DEPP1, EFEMP1, ENDOD1, ENPP1, FBXO32, FKBP5, GALNT15, GPRC5B, GPX3, GREB1, GRIA1, HSPA2, IGF1, IL1R1, IMPA2,
LCP1, LPAR1, MAOB, MGST1, MYOCD, PRLR, PWWP3B, RETREG1, RORB, SLC7A8, SPARCL1, SPSB1, ST6GALNAC2, STMN2, THBD, THSD7A, TMEM37, ULK4

Gene set: PMC7299312-pgen.1008601.s013.xlsx-UP E P NUP Endo 1 EndoIV-Unnamed 8
Study: PMC7299312
